# Joubert syndrome 22

Organism: Homo sapiens
Source: Alliance of Genome Resources disease annotations
Evidence codes: IAGP association of genotype and phenotype

A Joubert syndrome that has material basis in homozygous mutation in the PDE6D gene on chromosome 2q37.

Associated genes (1):
- PDE6D (phosphodiesterase 6D): implicated, IAGP

Identifier: DOID:0110991
Synonyms: JBTS22; PDE6D-RELATED CONDITION
Parent terms: is a Joubert syndrome
